Organism: Homo sapiens
Source: Enrichr library Rummagene signatures
Set type: gene sets mined from supplementary tables of open-access papers
Resource: https://rummagene.com/

Labelled up (124):
ZWINT, SAFB, HOXD3, PDAP1, EIF3B, KLHL22, FXR2, ADAM12, GSS, PGM3, HSP90B2P, MORF4L2, SRRT, SLC15A4, GPI, PABPN1, COPA, MAGED2, TP53INP1, TIPIN, XPC, CSRP1, ZC3H12C, HDLBP, DNAJA4,
GRK5, SLC16A3, COL14A1, CSRP2, DMXL1, PGD, CYCS, TEX30, SYNGR1, TWIST2, PDIA6, BLZF1, DAPK1, FOXF2, JOSD1, GOLGB1, MAGEH1, PARP3, AKR1A1, PROX1, SSR1, DHX33, TBL2, HSP90B1, PRMT3,
ITGBL1, MAGED1, DHRS13, ARL13B, SMIM14, ERGIC3, FBL, PGS1, AP2B1, TAX1BP1, DPYD, ASPH, IFT20, P4HA1, CDC45, SELENOW, MANF, PRAF2, SREK1, KHDC4, RRM1, AMZ2, C6, ANKRD50, SEC31A,
DSC3, HTRA3, SCG2, TMEM214, CDCA5, TGOLN2, CTNNB1, ESYT3, PPIB, SLC7A6, GPRC5A, AARS1, RBBP6, RRBP1, PLA2G3, LRRC59, PRNP, BCL2L13, SRGAP3, ATF7IP, GPR153, PLCB1, NUDT1, FKBP10, POLH,
UBE2M, NHSL1, SHOC2, BICD1, RPL3, GAPDH, DDB1, SEC61A1, TMEM165, GFM1, VCAN, MITF, TCAF1, COQ10B, RPN1, WIPI1, BBX, THBS3, SEC22B, PDGFRL, RHOBTB2, DNAJC6, B3GAT3, MVB12B

Gene set: PMC9763427-41598 2022 24790 MOESM4 ESM.xlsx-Up cAMP And Down Antigest-Unnamed 4
Study: PMC9763427
